microRNA set: PAPD7
Species: Homo sapiens
Database: miEAA, NPInter mature

microRNAs (58):
hsa-miR-100-3p, hsa-miR-106b-3p, hsa-miR-1301-3p, hsa-miR-1305, hsa-miR-137-3p, hsa-miR-1470, hsa-miR-148b-3p, hsa-miR-153-3p, hsa-miR-16-2-3p, hsa-miR-186-3p, hsa-miR-195-3p, hsa-miR-19a-3p, hsa-miR-25-3p, hsa-miR-3121-3p, hsa-miR-3145-3p, hsa-miR-3148, hsa-miR-3153, hsa-miR-3163, hsa-miR-3168, hsa-miR-32-3p, hsa-miR-335-3p, hsa-miR-338-3p, hsa-miR-363-3p, hsa-miR-367-3p, hsa-miR-371a-3p,
hsa-miR-376a-3p, hsa-miR-376b-3p, hsa-miR-376c-3p, hsa-miR-382-3p, hsa-miR-410-3p, hsa-miR-425-3p, hsa-miR-4268, hsa-miR-4277, hsa-miR-4279, hsa-miR-4287, hsa-miR-4290, hsa-miR-4303, hsa-miR-4328, hsa-miR-507, hsa-miR-513a-3p, hsa-miR-520d-3p, hsa-miR-524-3p, hsa-miR-548d-3p, hsa-miR-548x-3p, hsa-miR-551b-3p, hsa-miR-557, hsa-miR-561-3p, hsa-miR-577, hsa-miR-590-3p, hsa-miR-607,
hsa-miR-642a-5p, hsa-miR-7-1-3p, hsa-miR-7-2-3p, hsa-miR-708-3p, hsa-miR-889-3p, hsa-miR-92a-1-5p, hsa-miR-92b-3p, hsa-miR-93-3p
